Set: HLX-AS1
Species: Homo sapiens
Database: Enrichr library lncHUB lncRNA Co-Expression
Set type: genes whose expression correlates most with the named gene across public RNA-seq samples
Resource: https://amp.pharm.mssm.edu/lnchub/

Genes (100):
ABCD1, ABHD17A, ACCSL, ADGRA2, ADGRE2, ADGRE5, AGPAT1, AP1M1, AP5B1, C19orf38, CA14, CABLES1, CALHM2, CD300C, CD33, CD34, CEP295NL, CFP, CHSY3, CLCN7, CRTAP, DCHS1, DENND4B, EMP3, F8A2,
FAM78A, FES, FLI1, FMNL1, GAPDHS, GBGT1, GIPC3, GIT2, GLMP, GNAI2, GPR146, GYPC, HLX, HSPA12B, IFFO1, IL3RA, KCNAB2, KCNG2, LATS2, LIX1L, LRRN4CL, LYL1, MAN2B1, MAP3K11, MAP3K3,
MEF2D, MRTFA, MYO1F, MYO9B, NLRP3, NRROS, P2RX1, PARVB, PIK3CD, PLCB2, PLXND1, PPM1F, PPT2, PRAM1, RAB32, RAB3IL1, RAPGEF1, RASGRP4, RFLNB, RGS19, RHOG, RHOJ, SCARF1, SCARF2, SERPINF1,
SH2B3, SH2D3C, SHANK3, SIPA1, SIRPB1, SIRPB2, SOX18, SPI1, ST3GAL2, STK10, SYDE1, SYNE3, TBXA2R, TGFB1, TPGS1, TPP1, TSPAN32, TSPAN4, VSIR, WDR81, ZNF362, ZNF628, ZNF70, ZNF865, ZSCAN22
